Organism: Homo sapiens
Source: miEAA, NPInter mature

microRNAs (88):
hsa-miR-101-3p, hsa-miR-103a-2-5p, hsa-miR-107, hsa-miR-10b-3p, hsa-miR-1200, hsa-miR-1205, hsa-miR-1224-3p, hsa-miR-1234-3p, hsa-miR-1252-5p, hsa-miR-1258, hsa-miR-125a-3p, hsa-miR-1277-3p, hsa-miR-1284, hsa-miR-1305, hsa-miR-132-3p, hsa-miR-139-3p, hsa-miR-141-3p, hsa-miR-143-3p, hsa-miR-144-3p, hsa-miR-145-3p, hsa-miR-181a-3p, hsa-miR-181b-5p, hsa-miR-181d-5p, hsa-miR-182-3p, hsa-miR-186-3p,
hsa-miR-18a-3p, hsa-miR-18b-3p, hsa-miR-200a-5p, hsa-miR-2113, hsa-miR-212-3p, hsa-miR-214-3p, hsa-miR-26b-3p, hsa-miR-3074-3p, hsa-miR-30a-3p, hsa-miR-30b-3p, hsa-miR-30c-1-3p, hsa-miR-30d-3p, hsa-miR-30e-3p, hsa-miR-3118, hsa-miR-3133, hsa-miR-3140-3p, hsa-miR-3155a, hsa-miR-3163, hsa-miR-3167, hsa-miR-3180-3p, hsa-miR-323a-3p, hsa-miR-329-3p, hsa-miR-335-3p, hsa-miR-337-3p, hsa-miR-361-3p,
hsa-miR-376a-5p, hsa-miR-383-5p, hsa-miR-4277, hsa-miR-4282, hsa-miR-452-3p, hsa-miR-466, hsa-miR-4676-3p, hsa-miR-484, hsa-miR-497-3p, hsa-miR-498-5p, hsa-miR-511-5p, hsa-miR-513a-3p, hsa-miR-532-3p, hsa-miR-539-5p, hsa-miR-543, hsa-miR-545-3p, hsa-miR-548a-3p, hsa-miR-548e-3p, hsa-miR-548f-3p, hsa-miR-548o-3p, hsa-miR-548t-5p, hsa-miR-556-3p, hsa-miR-561-3p, hsa-miR-618, hsa-miR-622,
hsa-miR-628-3p, hsa-miR-651-5p, hsa-miR-656-3p, hsa-miR-7-1-3p, hsa-miR-7-2-3p, hsa-miR-764, hsa-miR-769-3p, hsa-miR-770-5p, hsa-miR-876-3p, hsa-miR-885-3p, hsa-miR-892c-3p, hsa-miR-940, hsa-miR-942-5p

microRNA set: PRPF4B
